Organism: Bos taurus
Source: Gene Ontology annotations
Aspect: cellular component
Evidence codes: IBA biological aspect of ancestor; IEA electronic annotation; ISS sequence or structural similarity

Genes annotated directly (7):
- SNRPD2 (small nuclear ribonucleoprotein D2 polypeptide): part of, ISS; IBA; IEA
- SNRPE (small nuclear ribonucleoprotein polypeptide E): part of, ISS; IBA
- SNRPF (small nuclear ribonucleoprotein polypeptide F): part of, ISS; IBA
- LOC107131530 (small nuclear ribonucleoprotein F): part of, IBA
- LOC112442676 (small nuclear ribonucleoprotein E-like): part of, IBA
- SNRPD1 (small nuclear ribonucleoprotein D1 polypeptide): part of, IBA; ISS
- CLNS1A (chloride nucleotide-sensitive channel 1A): part of, IEA

GO term: pICln-Sm protein complex
A protein complex that contains pICln (CLNS1A) and several Sm proteins, including SmD1, SmD2, SmE, SmF, and SmG.
Identifier: GO:0034715
Synonyms: 6S pICln complex
Parent terms: is a Sm-like protein family complex; part of cytoplasm
